Gene list: arachidonic acid secretion
Species: Homo sapiens
Database: Harmonizome dataset GO Biological Process Annotations 2023
Description: The controlled release of arachidonic acid from a cell or a tissue. (Gene Ontology, GO_0050482)
Link: http://amigo.geneontology.org/amigo/term/GO_0050482
Set type: biological process
Association: gene-biological process associations from curated gene annotations
Measurement: association by literature curation

Genes (10):
ANXA1, PLA2G5, ACE, DRD2, DRD3, PLA2G1B, PNPLA8, BDKRB2, DRD4, NMUR2
